Organism: Drosophila melanogaster
Source: FlyEnrichr library GO Biological Process GeneRIF
Set type: genes linked to the term through PubMed papers that mention both

Genes (17):
- wisp (wispy)
- sc (scute)
- ptc (patched)
- Pabp2 (Pabp2)
- kay (kayak)
- piwi (P-element induced wimpy testis)
- Lrrk (Leucine-rich repeat kinase)
- pum (pumilio)
- Rbfox1 (RNA-binding Fox protein 1)
- aub (aubergine)
- Mical (Molecule interacting with CasL)
- Rhau (RHAU helicase)
- SmD1 (Small ribonucleoprotein particle protein SmD1)
- iav (inactive)
- tsr (twinstar)
- Tis11 (Tis11 zinc finger protein)
- da (daughterless)

Gene list: protein destabilization (GO:0031648)
